Relations of Homo sapiens SLC2A1 in curated interaction databases, through Pathway Commons

SLC2A1 interacts with ACAD9 (BioGRID) [PMID 32877691]; ACSL4 (BioGRID) [PMID 33961781]; ADARB1 (BioGRID) [PMID 32433965]; AGK (BioGRID) [PMID 28712724]; AGPAT2 (BioGRID) [PMID 33961781]; AHCY (IntAct) [PMID 28877994]; ALDOA (IntAct) [PMID 23219802]; AQP1 (IntAct) [PMID 23219802]; ARF5 (BioGRID) [PMID 33961781]; ARF6 (BioGRID) [PMID 34079125]; ATF2 (IntAct/BioGRID) [PMID 22304920]; ATP11C (BioGRID) [PMID 33961781]; ATP1A3 (BioGRID) [PMID 33961781]; ATP2B4 (IntAct) [PMID 23219802]; ATP6AP1 (BioGRID) [PMID 33961781]; ATP6AP2 (BioGRID) [PMID 33961781]; ATP6V0A1 (BioGRID) [PMID 33961781]; ATP6V0A2 (BioGRID) [PMID 33961781]; ATP6V0D2 (BioGRID) [PMID 33961781]; ATP6V1H (BioGRID) [PMID 33961781]; AUP1 (BioGRID) [PMID 33961781]; AXL (IntAct/BioGRID) [PMID 35384245]; B3GAT1 (BioGRID) [PMID 34079125]; BCAM (IntAct) [PMID 23219802]; BET1 (IntAct/BioGRID) [PMID 29568061].
SLC2A1 interacts with BMI1 (IntAct) [PMID 34316702]; BRAT1 (BioGRID) [PMID 33961781]; BTAF1 (BioGRID) [PMID 33961781]; BTF3 (BioGRID) [PMID 33644029]; C11orf52 (BioGRID) [PMID 34079125]; CALCOCO2 (BioGRID) [PMID 33545068]; CALR (DIP/BioGRID/HPRD) [PMID 8662691]; CAND1 (BioGRID) [PMID 33961781]; CANX (DIP/BioGRID/HPRD) [PMID 8662691]; CCDC47 (BioGRID) [PMID 33961781]; CCNF (BioGRID) [PMID 36114006]; CCR2 (IntAct/BioGRID) [PMID 28298427]; CD47 (IntAct) [PMID 23219802]; CD55 (BioGRID) [PMID 22939629]; CD81 (IntAct) [PMID 32900848]; CDC42 (BioGRID) [PMID 31871319]; CFTR (IntAct) [PMID 31324722, 36012204]; CHCHD6 (BioGRID) [PMID 33961781]; CIAO1 (BioGRID) [PMID 33961781]; CIT (BioGRID) [PMID 31586073]; CLEC16A (BioGRID) [PMID 36538041]; CLPP (BioGRID) [PMID 32628020]; COIL (BioGRID) [PMID 34079125]; COPS6 (IntAct/BioGRID/HPRD) [PMID 16169070]; COQ8B (BioGRID) [PMID 33961781].
SLC2A1 interacts with COX15 (BioGRID) [PMID 33961781]; CPT1A (BioGRID) [PMID 33961781]; CREB3 (IntAct) [PMID 25910212]; CSE1L (BioGRID) [PMID 33961781]; CTBP1 (IntAct) [PMID 31041561]; CTPS2 (BioGRID) [PMID 33961781]; CTTN (IntAct) [PMID 28877994]; CUL3 (BioGRID) [PMID 35563538]; CYLD (BioGRID) [PMID 31067453]; CYP2S1 (BioGRID) [PMID 33961781]; DDOST (BioGRID) [PMID 24981860]; DDR2 (IntAct/BioGRID) [PMID 35384245]; DDX39A (BioGRID) [PMID 32393512]; DHCR24 (BioGRID) [PMID 33961781]; DNAJC5 (BioGRID) [PMID 33957083]; DPP4 (BioGRID) [PMID 34709727]; E2F3 (IntAct) [PMID 22157815]; EARS2 (BioGRID) [PMID 33961781]; ECPAS (BioGRID) [PMID 33961781]; EGLN3 (BioGRID) [PMID 26972000]; EI24 (BioGRID) [PMID 33961781]; ELOVL5 (BioGRID) [PMID 34079125]; EMC2 (BioGRID) [PMID 27342126]; EPB42 (IntAct) [PMID 23219802]; ERGIC1 (BioGRID) [PMID 34079125].
SLC2A1 interacts with ESR1 (IntAct/BioGRID) [PMID 31527615]; ESR2 (BioGRID) [PMID 29509190]; EXD2 (BioGRID) [PMID 32877691]; EZH2 (BioGRID) [PMID 36517590]; FASTKD1 (BioGRID) [PMID 33961781]; FIS1 (BioGRID) [PMID 33961781]; FLOT1 (IntAct) [PMID 23219802]; FLOT2 (IntAct) [PMID 23219802]; FLT1 (IntAct/BioGRID) [PMID 35384245]; FLT3 (IntAct/BioGRID) [PMID 35384245]; GAPDH (IntAct/HPRD) [PMID 2394733, 23219802]; GBF1 (BioGRID) [PMID 33961781]; GCN1 (BioGRID) [PMID 33961781]; GEMIN4 (BioGRID) [PMID 33961781]; GIPC1 (BioGRID/HPRD) [PMID 10198040]; GJD3 (BioGRID) [PMID 34079125]; GPAT3 (BioGRID) [PMID 33961781]; GPR35 (IntAct/BioGRID) [PMID 28298427]; GYPA (IntAct) [PMID 23219802]; HECTD3 (IntAct/BioGRID) [PMID 30021884]; HSP90AB1 (BioGRID) [PMID 35271311]; HSP90AB2P (BioGRID) [PMID 35271311]; HSPA8 (BioGRID) [PMID 32687490]; HSPB2 (IntAct/BioGRID) [PMID 26465331]; ICAM4 (IntAct) [PMID 23219802].
SLC2A1 interacts with ICMT (BioGRID) [PMID 33961781]; ILK (IntAct/BioGRID) [PMID 25852190]; IMMT (BioGRID) [PMID 33961781]; INTS1 (BioGRID) [PMID 33961781]; IRAK1 (IntAct/BioGRID) [PMID 25852190]; ITGA4 (BioGRID) [PMID 22623428]; JAK2 (IntAct/BioGRID) [PMID 25852190]; KDELR1 (BioGRID) [PMID 33961781]; KDELR2 (BioGRID) [PMID 33961781]; KDELR3 (BioGRID) [PMID 33961781]; KEL (IntAct) [PMID 23219802]; KRAS (BioGRID) [PMID 34079125]; LAMP1 (BioGRID) [PMID 34079125]; LAMP2 (BioGRID) [PMID 34079125]; LAMP3 (BioGRID) [PMID 34079125]; LAMTOR1 (BioGRID) [PMID 34079125]; LGALS9 (BioGRID) [PMID 31995728]; LONP1 (BioGRID) [PMID 32877691]; LRRC31 (BioGRID) [PMID 33005030]; LTB4R2 (IntAct/BioGRID) [PMID 28298427]; MAD2L2 (IntAct/BioGRID) [PMID 29656893]; MAPT (IntAct) [PMID 35063084]; MARCKS (BioGRID) [PMID 34079125]; MGST3 (BioGRID) [PMID 33961781]; MICOS13 (BioGRID) [PMID 33961781].
SLC2A1 interacts with MPDU1 (BioGRID) [PMID 33961781]; MRPS12 (BioGRID) [PMID 32877691]; MSH2 (BioGRID) [PMID 33961781]; MTIF2 (BioGRID) [PMID 32877691]; MTRES1 (BioGRID) [PMID 32877691]; MTX2 (BioGRID) [PMID 33961781]; MYC (BIND/BioGRID) [PMID 12808131, 29467282]; MYO6 (IntAct/BioGRID) [PMID 30021884]; NAPA (IntAct) [PMID 28877994]; NAPG (IntAct) [PMID 28877994]; NCLN (BioGRID) [PMID 33961781]; NCSTN (IntAct/BioGRID) [PMID 26496610]; NEIL3 (IntAct/BioGRID) [PMID 26496610]; NPC1 (BioGRID) [PMID 33144569]; NR2C2 (BioGRID) [PMID 30463901]; NUP205 (BioGRID) [PMID 33961781]; OXA1L (BioGRID) [PMID 33961781]; PARL (BioGRID) [PMID 33961781]; PARP1 (BioGRID) [PMID 35013556]; PDIA3 (BioGRID/HPRD) [PMID 9153243]; PDXDC1 (BioGRID) [PMID 33961781]; PEX3 (BioGRID) [PMID 33961781]; PGM3 (BioGRID) [PMID 33961781]; PHGDH (IntAct) [PMID 28877994]; PIK3R4 (BioGRID) [PMID 33961781].
SLC2A1 interacts with PLEKHA4 (BioGRID) [PMID 31091453]; PLEKHA7 (IntAct) [PMID 28877994]; PLSCR1 (BioGRID) [PMID 33961781]; PRKCB (IntAct/BioGRID) [PMID 31980649]; PRKN (BioGRID) [PMID 35256949]; PTK2B (BioGRID/HPRD) [PMID 11007796]; RAB11A (IntAct/BioGRID) [PMID 29568061]; RAB18 (BioGRID) [PMID 33961781]; RAB29 (BioGRID) [PMID 33961781]; RAB2A (BioGRID) [PMID 34079125]; RAB35 (BioGRID) [PMID 33961781, 34079125]; RAB5C (BioGRID) [PMID 34079125]; RAB9A (IntAct/BioGRID) [PMID 29568061]; RAC1 (BioGRID) [PMID 31871319]; RAC2 (BioGRID) [PMID 31871319]; RAC3 (BioGRID) [PMID 31871319]; RAD18 (BioGRID) [PMID 27377895]; RARS2 (BioGRID) [PMID 33961781]; RHOA (BioGRID) [PMID 31871319]; RHOB (BioGRID) [PMID 31871319, 34079125]; RHOBTB1 (BioGRID) [PMID 31871319]; RHOBTB2 (BioGRID) [PMID 31871319]; RHOC (BioGRID) [PMID 31871319]; RHOD (BioGRID) [PMID 31871319]; RHOF (BioGRID) [PMID 31871319].
SLC2A1 interacts with RHOG (BioGRID) [PMID 31871319]; RHOH (BioGRID) [PMID 31871319]; RHOJ (BioGRID) [PMID 31871319]; RHOQ (BioGRID) [PMID 31871319]; RHOU (BioGRID) [PMID 31871319]; RHOV (BioGRID) [PMID 31871319]; RMC1 (IntAct/BioGRID) [PMID 33144569]; RND1 (BioGRID) [PMID 31871319]; RND2 (BioGRID) [PMID 31871319]; RND3 (BioGRID) [PMID 31871319]; RNF113A (BioGRID) [PMID 35819319]; RNF4 (BioGRID) [PMID 29180619]; ROS1 (IntAct/BioGRID) [PMID 35384245]; RPGRIP1 (IntAct/BioGRID) [PMID 30021884]; RPN1 (IntAct) [PMID 28877994]; RPN2 (BioGRID) [PMID 36168628]; RPRD1B (IntAct) [PMID 28877994]; RPSA (IntAct) [PMID 28877994]; RRBP1 (IntAct) [PMID 28877994]; RSPRY1 (IntAct) [PMID 28877994]; SAFB (IntAct) [PMID 28877994]; SAMM50 (BioGRID) [PMID 33961781]; SDC4 (IntAct) [PMID 28877994]; SEC13 (IntAct) [PMID 28877994]; SEC23A (IntAct) [PMID 28877994].
SLC2A1 interacts with SEC23B (IntAct) [PMID 28877994]; SEC24C (IntAct) [PMID 28877994]; SEH1L (IntAct) [PMID 28877994]; SEMA7A (IntAct) [PMID 28877994]; SEPHS1 (IntAct) [PMID 28877994]; SEPTIN2 (IntAct) [PMID 28877994]; SEPTIN7 (IntAct) [PMID 28877994]; SERPINH1 (IntAct) [PMID 28877994]; SET (IntAct) [PMID 28877994]; SETD1A (IntAct) [PMID 28877994]; SF1 (IntAct) [PMID 28877994]; SFPQ (IntAct) [PMID 28877994]; SFXN2 (BioGRID) [PMID 33961781]; SGF29 (IntAct) [PMID 28877994]; SGTA (IntAct) [PMID 28877994]; SH3GL1 (IntAct) [PMID 28877994]; SH3KBP1 (IntAct) [PMID 28877994]; SHKBP1 (IntAct) [PMID 28877994]; SIGMAR1 (BioGRID) [PMID 33961781]; SIPA1L3 (IntAct) [PMID 28877994]; SLBP (IntAct) [PMID 28877994]; SLC14A1 (IntAct) [PMID 23219802]; SLC25A33 (BioGRID) [PMID 33961781]; SLC25A4 (BioGRID) [PMID 33961781]; SLC25A51 (BioGRID) [PMID 32877691].
SLC2A1 interacts with SLC29A1 (IntAct) [PMID 23219802]; SLC33A1 (BioGRID) [PMID 33961781]; SLC40A1 (IntAct) [PMID 23219802]; SLC4A1 (IntAct) [PMID 23219802]; SLC7A1 (BioGRID) [PMID 33961781]; SMIM43 (IntAct) [PMID 35810171]; SMN1 (IntAct) [PMID 28877994]; SMN2 (IntAct) [PMID 28877994]; SMTN (IntAct) [PMID 28877994]; SNRNP70 (IntAct) [PMID 28877994]; SNW1 (IntAct) [PMID 28877994]; SNX27 (BioGRID) [PMID 29117568, 31541095]; SNX9 (IntAct) [PMID 28877994]; SORBS1 (IntAct) [PMID 28877994]; SORBS2 (IntAct) [PMID 28877994]; SOX2 (BioGRID) [PMID 34732716]; SPG7 (BioGRID) [PMID 33961781]; SPINT1 (IntAct) [PMID 28877994]; SPTA1 (IntAct) [PMID 23219802]; SPTAN1 (IntAct) [PMID 28877994]; SPTB (IntAct) [PMID 23219802]; SPTBN1 (IntAct) [PMID 28877994]; SQSTM1 (IntAct) [PMID 28877994]; SRC (IntAct) [PMID 28877994]; SRRM2 (IntAct) [PMID 28877994].
SLC2A1 interacts with SRRT (IntAct) [PMID 28877994]; SSR1 (IntAct) [PMID 28877994]; STAU1 (BioGRID) [PMID 30948266]; STK17B (IntAct/BioGRID) [PMID 26496610]; STOM (BIND/IntAct/BioGRID/HPRD) [PMID 10562431, 23219802]; STOML2 (IntAct) [PMID 28877994]; STON2 (IntAct) [PMID 28877994]; STT3A (BioGRID) [PMID 24981860]; STX17 (BioGRID) [PMID 33961781]; SUMO1 (HPRD) [PMID 10655495]; SURF4 (BioGRID) [PMID 33961781]; SYNJ2BP (BioGRID) [PMID 33961781]; SYVN1 (BioGRID) [PMID 33725499]; TAF1 (BIND) [PMID 12808131]; TELO2 (BioGRID) [PMID 33961781]; TFB2M (BioGRID) [PMID 33961781]; TGOLN2 (IntAct/BioGRID) [PMID 29568061]; TIMMDC1 (BioGRID) [PMID 33961781]; TIPARP (BioGRID) [PMID 35439318]; TMCO1 (BioGRID) [PMID 33961781]; TMEM161A (BioGRID) [PMID 33961781]; TMEM192 (BioGRID) [PMID 33545068]; TMEM209 (BioGRID) [PMID 33961781]; TMEM43 (BioGRID) [PMID 33961781]; TMEM70 (BioGRID) [PMID 33961781].
SLC2A1 interacts with TOLLIP (BioGRID) [PMID 33545068]; TOMM22 (BioGRID) [PMID 33961781]; TOP3B (BioGRID) [PMID 35748872]; TP53 (BioGRID) [PMID 32807901]; TRIM21 (BioGRID) [PMID 35483524]; TRIM25 (BioGRID) [PMID 29117863]; TRIM38 (BioGRID) [PMID 34906161]; TRIM67 (BioGRID) [PMID 36215168]; TSFM (BioGRID) [PMID 32877691]; TTI2 (BioGRID) [PMID 33961781]; TTL (IntAct/BioGRID) [PMID 30021884]; TUBB4A (BioGRID) [PMID 31491891]; TXNIP (BioGRID) [PMID 23453806, 34478732]; TYK2 (IntAct/BioGRID) [PMID 25852190]; UBE2I (BioGRID/HPRD) [PMID 10655495, 34465340]; UBE2O (BioGRID) [PMID 36273042]; USP11 (BioGRID) [PMID 36490346]; VAMP3 (BioGRID) [PMID 35271311]; VCAM1 (IntAct/BioGRID) [PMID 19738201, 22623428]; VHL (BioGRID) [PMID 22234250]; WWP1 (BioGRID) [PMID 31340145]; XPO1 (BioGRID) [PMID 33961781]; XPOT (BioGRID) [PMID 33961781]; YIF1B (BioGRID) [PMID 33961781]; YIPF5 (BioGRID) [PMID 33961781].
SLC2A1 interacts with ZBTB18 (IntAct) [PMID 35800763]; ZDHHC5 (IntAct) [PMID 31402609]; ZRANB1 (BioGRID) [PMID 35944360].
SLC2A1 is in a complex with ADD2 (CORUM) [PMID 18347014]; DMTN (CORUM) [PMID 18347014].